# helicase activity

Organism: Homo sapiens
Source: Harmonizome dataset GO Molecular Function Annotations 2015
Set type: molecular function

Catalysis of the reaction: NTP + H2O = NDP + phosphate, to drive the unwinding of a DNA or RNA helix. (Gene Ontology, GO_0004386)

Genes (146):
ANXA1, ASCC3, ATRX, BLM, BRIP1, BTAF1, CDC45, CHD1, CHD1L, CHD2, CHD3, CHD4, CHD5, CHD6, CHD7, CHD8, CHD9, DDX1, DDX10, DDX11, DDX17, DDX18, DDX19A, DDX19B, DDX20,
DDX21, DDX23, DDX24, DDX25, DDX27, DDX28, DDX31, DDX39A, DDX39B, DDX3X, DDX3Y, DDX4, DDX41, DDX42, DDX43, DDX46, DDX47, DDX49, DDX5, DDX50, DDX51, DDX52, DDX53, DDX54, DDX55,
DDX56, DDX59, DDX6, DDX60, DDX60L, DHX15, DHX16, DHX29, DHX30, DHX32, DHX33, DHX34, DHX35, DHX36, DHX37, DHX38, DHX40, DHX57, DHX58, DHX8, DHX9, DICER1, DNA2, DQX1, EIF4A1,
EIF4A2, EIF4A3, EP400, ERCC2, ERCC3, ERCC6, ERCC6L, ERCC6L2, ERCC8, FANCM, FBH1, G3BP1, GTF2F2, GTF2H4, HELB, HELLS, HELQ, HELZ2, HFM1, HLTF, IFIH1, IGHMBP2, INO80, MCM2, MCM3,
MCM4, MCM5, MCM6, MCM7, MCM8, MCM9, MOV10, MOV10L1, MRE11, MTREX, NAV2, NBN, PIF1, RAD50, RAD54B, RAD54L, RAD54L2, RECQL, RECQL4, RECQL5, RIGI, RTEL1, RUVBL1, RUVBL2, SETX,
SHPRH, SKIC2, SMARCA1, SMARCA2, SMARCA4, SMARCA5, SMARCAD1, SMARCAL1, SNRNP200, SRCAP, SUPV3L1, TDRD12, TDRD9, TTF2, TWNK, UPF1, WRN, XRCC5, XRCC6, YTHDC2, ZRANB3

Link: http://amigo.geneontology.org/amigo/term/GO:0004386
